Disease: Vacuolated Lymphocyte Count
Species: Homo sapiens
Database: DisGeNET, all sources
UMLS: C4317149
Class: Laboratory Procedure

Score 0.1 to 0.3 (8):
AGA CLN3 FUCA1 GLB1 LIPA MAN2B1 NEU1 SLC17A5
